Relations of Homo sapiens CXCR1 in MSigDB transcription factor motif sets, through Pathway Commons

CXCR1 has its expression controlled by PAX4.